Phenotype: Pseudoepiphysis of the thumb
Species: Homo sapiens
Database: Human Phenotype Ontology gene annotations
Description: A pseudoepiphysis (which is a secondary ossification center distinct from the normal epiphysis) of one or more phalanges of the thumb.
Identifier: HP:0009693
Synonyms: Pseudoepiphyses of the thumb
Parent terms: is a Abnormality of thumb epiphysis; is a Pseudoepiphyses of the phalanges of the hand

Genes with this phenotype in their diseases (1):
- KCNH1 (potassium voltage-gated channel subfamily H member 1): Temple-Baraitser syndrome (OMIM:611816, 4/6)
